neutrophil activation
Homo sapiens, Harmonizome dataset GO Biological Process Annotations 2023

The change in morphology and behavior of a neutrophil resulting from exposure to a cytokine, chemokine, cellular ligand, or soluble factor. (Gene Ontology, GO_0042119)

Link: http://amigo.geneontology.org/amigo/term/GO_0042119
Set type: biological process
Association: gene-biological process associations from curated gene annotations
Measurement: association by literature curation

Genes (19):
- CAMP (cathelicidin antimicrobial peptide)
- CXCL8 (C-X-C motif chemokine ligand 8)
- DNASE1 (deoxyribonuclease 1)
- PREX1 (phosphatidylinositol-3,4,5-trisphosphate dependent Rac exchange factor 1)
- PRG3 (proteoglycan 3, pro eosinophil major basic protein 2)
- KMT2E (lysine methyltransferase 2E (inactive))
- CCL5 (C-C motif chemokine ligand 5)
- SYK (spleen associated tyrosine kinase)
- TYROBP (transmembrane immune signaling adaptor TYROBP)
- DNASE1L3 (deoxyribonuclease 1L3)
- IL15 (interleukin 15)
- CXCL6 (C-X-C motif chemokine ligand 6)
- FCER1G (Fc epsilon receptor Ig)
- F2RL1 (F2R like trypsin receptor 1)
- CXCR2 (C-X-C motif chemokine receptor 2)
- CTSG (cathepsin G)
- PRKCD (protein kinase C delta)
- LILRA2 (leukocyte immunoglobulin like receptor A2)
- ANXA1 (annexin A1)
